Organism: Homo sapiens
Source: GenCC gene-disease validity submissions

Genes (1):
- STAT5B (signal transducer and activator of transcription 5B): limited (autosomal dominant, Ambry Genetics)

Disease: growth hormone insensitivity syndrome
Identifier: MONDO:0015892
